# PMC8987207-DataSheet 1.xls-Immgen Fig 1F-DN3A DN3B DOWN

Organism: Homo sapiens
Source: Enrichr library Rummagene signatures
Set type: gene sets mined from supplementary tables of open-access papers
Resource: https://rummagene.com/

Labelled down (178):
LSP1 SCIN ADGRG1 SLC66A3 ERN1 FBP1 RTP4 SMPDL3A YPEL3 SFXN3 GMFG TPD52 GBP1 BAIAP3 ARHGEF12 TAPBP GRINA PPT1 CD3D CCNG2 NOTCH3 STARD10 DPP4 ACSS2 CBX4
IFITM2 ELK3 GRN PTCRA MUC13 DDIT4 EPSTI1 PLEKHA7 LXN SOCS3 SYTL3 TCIRG1 CASP1 CDKN1A YPEL5 ANKS3 BCL2L14 REPIN1 GTPBP2 MAP1LC3B STAT4 CCR9 MYCN PLXDC1 RAB38
SPIB PLD4 SMARCA4 PARP8 CD53 HES1 IFIT1 TMEM71 TSC22D1 SLC15A2 GM2A NFKBIE TLR6 BACH2 RASSF2 CTSE IFIH1 SSTR2 RNF167 ALOX5AP TBC1D8 TM6SF1 ABTB1 PINK1 PLXDC2
FBXL12 SELENOP SLA2 LFNG PRRT1 MYLIP DGKA ABCG1 RAB6B ARHGAP45 TMEM50B CD79B PARP14 ARMC7 CPA3 SYTL2 DHRS3 CDH1 CD82 SOCS2 BTG2 IFITM3 TSPAN2 RAG1 IFNGR1
CTLA4 SEMA4A NKG7 GBP2 LTB GBP3 IFIT1B DZIP1 HINT3 KLHL24 IFI44 MAP1LC3B2 TXNIP HMGCS2 JUN RUNX1 LPP S100A11 ENG TIFA RNASEL SLC12A6 DHCR7 MXD4 TMC6
PCMTD1 IRF7 CLCF1 DAPK1 RAG2 ARID5A PIK3CD PLD3 SLC12A7 BST1 HSD11B1 VAMP1 EZH1 ZFP36L2 ID2 NDRG1 XBP1 WDR45 CISH DNAI4 CCPG1 GRAMD1A ZYX NOTCH1 RNF166
NUDT16 TRAFD1 LRP1 SP100 RGS18 BIN1 SYTL1 ZFP36L1 NPC1 CTSD SLC29A3 KCNK5 AHR PCMTD2 DTX1 SFT2D2 HBP1 LDLR BTG1 IL2RA TK2 TSC22D3 ITGAE DTX3 CAPN5
WDR13 RAPGEF3 TMEM131

Study: PMC8987207
